# Fibroblasts, Blood

Organism: Mus musculus
Source: singleCellBase
Tissue: Blood

Markers, PMID 31130381 (1):
S100a4

Markers, PMID 33054971 (2):
Col3a1, Igfbp7

Papers: A Cellular Taxonomy of the Bone Marrow Stroma in Homeostasis and Leukemia | GATA6 mutations in hiPSCs inform mechanisms for maldevelopment of the heart, pancreas, and diaphragm
